# neurotransmitter receptor transport (GO:0099637)

Organism: Homo sapiens
Source: miEAA, GO Annotations indirect mature

microRNAs (73):
hsa-miR-106a-5p, hsa-miR-106b-5p, hsa-miR-130b-5p, hsa-miR-1343-3p, hsa-miR-138-2-3p, hsa-miR-150-5p, hsa-miR-17-5p, hsa-miR-186-3p, hsa-miR-204-3p, hsa-miR-20a-5p, hsa-miR-20b-5p, hsa-miR-210-5p, hsa-miR-301a-5p, hsa-miR-301b-5p, hsa-miR-302a-3p, hsa-miR-302b-3p, hsa-miR-302c-3p, hsa-miR-302d-3p, hsa-miR-302e, hsa-miR-3660, hsa-miR-372-3p, hsa-miR-373-3p, hsa-miR-4437, hsa-miR-4526, hsa-miR-4646-5p,
hsa-miR-4674, hsa-miR-4731-5p, hsa-miR-4747-5p, hsa-miR-4753-3p, hsa-miR-4768-5p, hsa-miR-4999-3p, hsa-miR-5089-5p, hsa-miR-512-3p, hsa-miR-5196-5p, hsa-miR-519d-3p, hsa-miR-520a-3p, hsa-miR-520b-3p, hsa-miR-520c-3p, hsa-miR-520d-3p, hsa-miR-520e-3p, hsa-miR-520f-3p, hsa-miR-520g-3p, hsa-miR-520h, hsa-miR-526b-3p, hsa-miR-5589-5p, hsa-miR-619-5p, hsa-miR-636, hsa-miR-640, hsa-miR-642a-3p, hsa-miR-642b-3p,
hsa-miR-6506-5p, hsa-miR-6719-3p, hsa-miR-6730-3p, hsa-miR-6742-3p, hsa-miR-6747-3p, hsa-miR-6752-3p, hsa-miR-6778-3p, hsa-miR-6783-3p, hsa-miR-6791-3p, hsa-miR-6801-3p, hsa-miR-6809-3p, hsa-miR-6810-3p, hsa-miR-6817-3p, hsa-miR-6829-3p, hsa-miR-6833-3p, hsa-miR-6836-3p, hsa-miR-6852-5p, hsa-miR-6873-3p, hsa-miR-7108-3p, hsa-miR-7110-3p, hsa-miR-760, hsa-miR-93-5p, hsa-miR-939-3p
